Phenotype: Elevated circulating dodecanoylcarnitine concentration
Species: Homo sapiens
Database: Human Phenotype Ontology gene annotations
Description: Concentration of dodecanoylcarnitine (C12:0) in the blood circulation above the upper limit of normal.
Identifier: HP:0033444
Synonyms: Elevated circulating O-dodecanoylcarnitine concentration; Elevated plasma dodecanoylcarnitine, C12:0
Parent terms: is a Elevated circulating C12 acylcarnitine concentration

Genes with this phenotype in their diseases (1):
- COX16 (cytochrome c oxidase assembly factor COX16): mitochondrial complex IV deficiency, nuclear type 22 (OMIM:619355, 1/2)
